# Mitochondrial pyruvate carrier complex - mpc2b variant (MPC2BC)

Organism: Drosophila melanogaster
Source: FlyBase gene groups

Members (2):
- CG9396 (uncharacterized protein)
- Mpc1 (Mitochondrial pyruvate carrier)

Identifier: FBgg0002132
